Organism: Homo sapiens
Source: Harmonizome dataset Pathway Commons Protein-Protein Interactions
Set type: interacting protein
Association: protein-protein associations from low-throughput or high-throughput protein-protein interaction data
Measurement: association by data aggregation

Genes (13):
SERPINC1 F2R MAPK14 F9 FANCB UBC TFPI F7 PLG FLNA PRKCA ELAVL1 F10

Set: F3
coagulation factor III (thromboplastin, tissue factor). This gene encodes coagulation factor III which is a cell surface glycoprotein. This factor enables cells to initiate the blood coagulation cascades, and it functions as the high-affinity receptor for the coagulation factor VII. The resulting complex provides a catalytic event that is responsible for initiation of the coagulation protease cascades by specific limited proteolysis. Unlike the other cofactors of these protease cascades, which circulate as nonfunctional precursors, this factor is a potent initiator that is fully functional when expressed on cell surfaces. There are 3 distinct domains of this factor: extracellular, transmembrane, and cytoplasmic. This protein is the only one in the coagulation pathway for which a congenital deficiency has not been described. Alternate splicing results in multiple transcript variants.[provided by RefSeq, May 2010] (NCBI Entrez Gene Database, 2152)
Link: http://www.ncbi.nlm.nih.gov/gene/2152
